Organism: Homo sapiens
Source: ChEA3 tissue library, colon
Content: genes co-expressed with the factor in samples of this tissue

Co-expressed genes (300):
SPINDOC, TMEM132A, ISYNA1, ZNF579, ANKRD13B, ZDHHC8, DBN1, CTXN1, CDR2L, NAT14, RAC3, HOXC9, PUF60, PRRC2A, DBNDD1, SETD1A, NLGN2, VARS1, SYNGR3, PHF13, POMGNT2, PKN3, NR2F1, DIRAS1, KLC2,
TRIM28, TUBB, NUP188, FBXL16, ERCC2, WASF1, NT5DC2, MAPK12, TMEM201, TUBG1, PAX2, LZTS2, KCNQ2, ZNF512B, ENTREP3, ARVCF, LLGL1, NACC1, LINGO1, KHSRP, ZNF618, BOP1, CILP2, BCL9L, CA11,
NALF2, ASIC1, FSCN1, BLMH, UBE2O, FAM171A2, BCORL1, WIZ, NKX2-8, CBX6, ICAM5, TUBB4A, PTMS, CTU2, OTX1, MPP2, CBX1, NKX6-1, CUEDC2, CARM1, STMN3, KCND1, OLFM2, CDT1, LARGE2,
NT5C3B, TYMS, KLHL17, SYT3, ACD, GTF2H4, RNPS1, PTPRS, ZMYM3, MEN1, LAPTM4B, FASN, PLK1, DVL2, ATXN2L, PRRT4, BRSK1, PKN1, ZBTB12, GPS1, CHAMP1, FJX1, KCNH3, B4GALNT1, TAF6,
GABRD, MAGEA2, PRMT1, ASPNAT, PLOD1, TSPAN5, MLLT1, TNPO2, USP5, GIT1, SMPD4, MGAT5B, TKT, EXTL3, XAB2, FBXO41, TMEFF1, CSAG3, MLF2, CBX2, ZNF48, ADISSP, RTN4RL2, LRRC42, ERF,
SLC4A11, LRFN1, TWNK, GTF3C1, FAM131C, SNAPC4, MTHFD1L, NUMBL, IGF2BP3, GANAB, FARSA, MTSS2, SH2D5, ELFN2, SMARCD1, ARHGEF19, LMX1B, FOSL1, DDX54, ADGRL1, HNRNPA0, TMEM59L, BYSL, KREMEN2, NXN,
POLD1, QSOX2, PFAS, TSSK5P, GTPBP3, INPP5E, ADGRB2, NOC2L, CDK4, RAI1, HMGA1, DUSP7, B4GALT2, BEX3, CDC20, CAD, C2CD4C, APEX1, RNF208, CPNE7, KIFC1, TLX3, MAGEA3, PHC1P1, ESPL1,
FAM234B, ZNF496, MAGEE1, INCENP, CDC25B, GSTM3P1, LHX2, CSAG2, ZNF142, NPW, PPRC1, SLC4A2, PRAME, HCN4, POM121C, LTBP3, SRP68, PTBP1, DNAAF5, TNNT1, CCDC137, MAPT, GAMT, WDR54, GPAT2,
PRPF8, CCDC124, MAGEB2, DHX30, HCFC1, UTP4, BRPF1, E2F3, HOMER3, SAE1, FSD1, SHISA4, ATXN7L2, ATAD3A, RBM14, LAMA5, GEMIN4, UBE2S, ZIC2, FOXM1, VAT1, SRRM3, PTH2, SHOX2, STIP1,
CFAP46, GABRQ, CHERP, KIF18B, RASGEF1A, TCF3, CRLF1, NXPH4, SLC22A31, RANGAP1, NME1, LDB1, GTSF1, RTL5, RECQL4, DNAAF3, GNL1, SLC25A22, TACC3, HBE1, FANCG, NCDN, ZCCHC3, PRMT5, PPP2R2C,
SF3A2, SUFU, PABIR2, PACSIN3, CHST14, SCRN1, PARP2, IRX4, P3H3, ABCC1, TMEM221, AURKB, PLEKHN1, CST6, TEDC2, CDCA5, ADAMTS7, SGTA, KPNA2, TMEM240, M1AP, PTDSS2, HGS, SF3A1, UBTD1,
MSTO2P, PROSER2, RP1-85D24.1, SHISA8, PRAF2, GRIN2D, AC112497.1, FOXC1, NMT1, ELAVL1, LONP1, RPA1, TOX2, GCSH, NONO, ANKRD33B, UBAP2L, STK32C, TBCD, MEIS3, AOC2, IPO9, SLC41A1, PRR36, MACROH2A2

Transcription factor: SOX12 (SRY-box transcription factor 12)
